# mir564

Organism: Homo sapiens
Source: Harmonizome dataset GeneRIF Biological Term Annotations
Set type: biological term
Association: gene-biological term associations from literature-supported statements describing functions of genes
Measurement: association by literature curation

microRNA 564. microRNAs (miRNAs) are short (20-24 nt) non-coding RNAs that are involved in post-transcriptional regulation of gene expression in multicellular organisms by affecting both the stability and translation of mRNAs. miRNAs are transcribed by RNA polymerase II as part of capped and polyadenylated primary transcripts (pri-miRNAs) that can be either protein-coding or non-coding. The primary transcript is cleaved by the Drosha ribonuclease III enzyme to produce an approximately 70-nt stem-loop precursor miRNA (pre-miRNA), which is further cleaved by the cytoplasmic Dicer ribonuclease to generate the mature miRNA and antisense miRNA star (miRNA*) products. The mature miRNA is incorporated into a RNA-induced silencing complex (RISC), which recognizes target mRNAs through imperfect base pairing with the miRNA and most commonly results in translational inhibition or destabilization of the target mRNA. The RefSeq represents the predicted microRNA stem-loop. [provided by RefSeq, Sep 2009] (NCBI Entrez Gene Database, 693149)

Genes (3):
MIR155, MIR31, MIR564
